Organism: Mus musculus
Source: Gene Ontology annotations
Aspect: molecular function
Evidence codes: IEA electronic annotation; ISO sequence orthology

Genes annotated directly (2):
- Polq: enables, IEA
- Tert (telomerase reverse transcriptase): enables, IEA; ISO

Further genes annotated to more specific terms (6):
Terc, Terf2, Tep1, Ptges3, Terf1, Dkc1

GO term: RNA-directed DNA polymerase activity
Catalysis of the reaction: a 2'-deoxyribonucleoside 5'-triphosphate + DNA(n) = diphosphate + DNA(n+1); RNA-template-directed extension of the 3'-end of a DNA strand by one deoxynucleotide at a time.
Identifier: GO:0003964
Parent terms: is a DNA polymerase activity
Child terms with annotated genes: telomerase activity (7)
